Cell type: plasmacytoid dendritic cell, thymus
Species: Homo sapiens
Database: Human Reference Atlas ASCT+B tables
Located in: cortex of thymus; medulla of thymus
Organ: thymus
References: https://doi.org/10.1126/science.aay3224; https://doi.org/10.1172/JCI11734.; https://doi.org/10.1182/blood-2008-11-187633; https://doi.org/10.1172/JCI11734

Gene markers (10):
UGCG PLD4 CCDC50 IRF7 IRF8 LILRA4 GZMB JCHAIN IL3RA PLAC8

Protein markers (7):
Beta5t+, CD11c-, CD123+, CD13-, CD303+, CD33(lo), CD45RA+
